# dendrite morphogenesis

Organism: Caenorhabditis elegans
Source: Gene Ontology annotations
Aspect: biological process
Evidence codes: IBA biological aspect of ancestor; IEA electronic annotation; IMP mutant phenotype

The process in which the anatomical structures of a dendrite are generated and organized.

Genes annotated directly (7):
- F54F2.7 (uncharacterized protein): involved in, IBA
- catp-8 (putative manganese-transporting ATPase catp-8): acts upstream of positive effect, IMP PMID:32905774
- unc-6 (Netrin unc-6): acts upstream of or within, IMP PMID:22426253 | involved in, IEA
- kpc-1 (Furin-like protease kpc-1): involved in, IMP PMID:23932402
- unc-40 (Netrin receptor unc-40): acts upstream of or within, IMP PMID:22426253
- mnr-1 (Menorin): involved in, IMP PMID:24120131
- dma-1 (LRRCT domain-containing protein): involved in, IMP PMID:24120131

Identifier: GO:0048813
Parent terms: is a neuron projection morphogenesis; part of dendrite development; part of cell morphogenesis involved in neuron differentiation
Child terms with annotated genes: dendrite guidance (1)
